Compound: flunarizine
Species: Homo sapiens
Database: DrugCentral

Targets (32):
- CACNA1G (calcium voltage-gated channel subunit alpha1 G): blocker; mechanism of action; pKd 6.28; ion channel
- SLC6A2 (solute carrier family 6 member 2): pKi 5.877; transporter
- HTR2B (5-hydroxytryptamine receptor 2B): pKi 6.16; gpcr
- HTR2A (5-hydroxytryptamine receptor 2A): pKi 6.936; gpcr
- DRD1 (dopamine receptor D1): pKi 5.713; gpcr
- CACNA1B (calcium voltage-gated channel subunit alpha1 B): pIC50 5.78; ion channel
- SLC6A4 (solute carrier family 6 member 4): pKi 6.577; transporter
- ADRA2B (adrenoceptor alpha 2B): pKi 6.063; gpcr
- CACNA1H (calcium voltage-gated channel subunit alpha1 H): blocker; mechanism of action; pKd 5.44; ion channel
- HTR2C (5-hydroxytryptamine receptor 2C): pKi 6.455; gpcr
- CHRM4 (cholinergic receptor muscarinic 4): pKi 6.103; gpcr
- ADRA2C (adrenoceptor alpha 2C): pKi 7.495; gpcr
- ADORA3 (adenosine A3 receptor): pKi 5.532; gpcr
- CNR1 (cannabinoid receptor 1): pKi 5.621; gpcr
- CACNA1I (calcium voltage-gated channel subunit alpha1 I): blocker; mechanism of action; pKd 6.08; ion channel
- SLC6A3 (solute carrier family 6 member 3): pKi 6.333; transporter
- CHRM1 (cholinergic receptor muscarinic 1): pKi 6.151; gpcr
- ADRA1D (adrenoceptor alpha 1D): pKi 6.357; gpcr
- HTR1A (5-hydroxytryptamine receptor 1A): pKi 5.612; gpcr
- DRD3 (dopamine receptor D3): pKi 7.481; gpcr
- OPRM1 (opioid receptor mu 1): pIC50 5.62; gpcr
- RCE1 (Ras converting CAAX endopeptidase 1): pAC50 4.15; enzyme
- HRH1 (histamine receptor H1): pKi 7.745; gpcr
- CHRM5 (cholinergic receptor muscarinic 5): pKi 6.1; gpcr
- OPRD1 (opioid receptor delta 1): pIC50 5.44; gpcr
- ADRA2A (adrenoceptor alpha 2A): pKi 6.662; gpcr
- KCNH2 (potassium voltage-gated channel subfamily H member 2): pKi 6.304; ion channel
- DRD2 (dopamine receptor D2): pKi 6.932; gpcr
- OPRK1 (opioid receptor kappa 1): pIC50 5.02; gpcr
- CHRM3 (cholinergic receptor muscarinic 3): pKi 6.504; gpcr
- SIGMAR1 (sigma receptor chaperone 1): pKi 8; membrane receptor
- SCN1A (sodium voltage-gated channel alpha subunit 1): pIC50 6.2; ion channel
